PDGFRL (Homo sapiens): relations recorded in curated interaction databases

PDGFRL interacts with ANKRD28 (BioGRID) [PMID 33961781]; ASPH (IntAct/BioGRID) [PMID 24412244]; BAAT (IntAct/BioGRID) [PMID 24412244]; C1QTNF7 (BioGRID) [PMID 33961781]; CBLN4 (BioGRID) [PMID 33961781]; CCDC180 (IntAct/BioGRID) [PMID 24412244]; CCL3 (BioGRID) [PMID 33961781]; CTSV (IntAct/BioGRID) [PMID 24412244]; FANCC (IntAct/BioGRID) [PMID 24412244]; FBP2 (IntAct/BioGRID) [PMID 24412244]; HRAS (IntAct/BioGRID) [PMID 24412244]; HS3ST1 (BioGRID) [PMID 33961781]; IKBIP (BioGRID) [PMID 33961781]; ITIH2 (BioGRID) [PMID 33961781]; MAP2K1 (IntAct/BioGRID) [PMID 24412244]; MAPK12 (IntAct/BioGRID) [PMID 24412244]; MAPK3 (BioGRID) [PMID 24412244]; MAPKAPK3 (IntAct) [PMID 24412244]; MBP (IntAct/BioGRID) [PMID 24412244]; MOCS1 (BioGRID) [PMID 33961781]; NANS (IntAct/BioGRID) [PMID 24412244]; PDGFRA (BioGRID) [PMID 33961781]; PFKM (IntAct/BioGRID) [PMID 24412244]; PPP2CB (IntAct/BioGRID) [PMID 24412244]; PPP3R2 (IntAct/BioGRID) [PMID 24412244].
PDGFRL interacts with RANGAP1 (IntAct/BioGRID) [PMID 24412244]; RCOR1 (BioGRID) [PMID 33961781]; RCOR2 (BioGRID) [PMID 33961781]; RCOR3 (BioGRID) [PMID 33961781]; SFRP4 (IntAct/BioGRID) [PMID 24412244]; SGSM1 (BioGRID) [PMID 33961781]; SIL1 (BioGRID) [PMID 33961781]; SMAD1 (IntAct/BioGRID) [PMID 24412244]; SP3 (BioGRID) [PMID 33961781]; SPARCL1 (IntAct/BioGRID) [PMID 24412244]; TBC1D2 (IntAct/BioGRID) [PMID 24412244]; TGFB1 (IntAct/BioGRID) [PMID 24412244]; TMEM129 (IntAct/BioGRID) [PMID 24412244]; TNFSF8 (BioGRID) [PMID 33961781]; XPA (IntAct/BioGRID) [PMID 24412244]; ZMYM2 (BioGRID) [PMID 33961781]; ZNF510 (IntAct/BioGRID) [PMID 24412244].